GO term: SNARE complex assembly
Species: Homo sapiens
Database: Gene Ontology annotations
Description: The aggregation, arrangement and bonding together of a set of components to form a SNARE complex, a protein complex involved in membrane fusion; a stable ternary complex consisting of a four-helix bundle, usually formed from one R-SNARE and three Q-SNAREs with an ionic layer sandwiched between hydrophobic layers.
Identifier: GO:0035493
Parent terms: is a protein-containing complex assembly; part of vesicle fusion
Aspect: biological process
Evidence codes: IBA biological aspect of ancestor; IDA direct assay; IEA electronic annotation; IMP mutant phenotype

Genes annotated directly (9):
- SNCA (synuclein alpha): involved in, IDA PMID:20798282
- STXBP6 (syntaxin binding protein 6): acts upstream of, IDA PMID:12145319
- STX1A (syntaxin 1A): involved in, IEA
- TLK1 (tousled like kinase 1): involved in, IDA PMID:10588641
- CLTRN (collectrin, amino acid transport regulator): involved in, IDA PMID:16330323
- VAMP4 (vesicle associated membrane protein 4): involved in, IDA PMID:21151919
- STX4 (syntaxin 4): involved in, IEA
- STXBP2 (syntaxin binding protein 2): involved in, IDA (part of cytotoxic T cell degranulation) PMID:28265073; IEA
- STXBP1 (syntaxin binding protein 1): involved in, IMP PMID:23091057; IEA

Genes annotated directly: involved in, IBA (4):
VAMP1, VAMP2, VAMP3, VAMP8
